Set: mitral valve morphogenesis
Species: Homo sapiens
Database: Harmonizome dataset GO Biological Process Annotations 2023
Description: The process in which the structure of the mitral valve is generated and organized. (Gene Ontology, GO_0003183)
Link: http://amigo.geneontology.org/amigo/term/GO_0003183
Set type: biological process
Association: gene-biological process associations from curated gene annotations
Measurement: association by literature curation

Genes (10):
ZFPM1, BMPR2, SMAD6, DCHS1, NOTCH1, EFNA1, AXIN2, BMPR1A, ACVR1, SOX4
